Organism: Homo sapiens
Source: DisGeNET, all sources
Class: Disease or Syndrome

Score below 0.1, mostly text-mined (8):
SULT2A1 ZAP70 KLK3 GSS CCL18 ST11 PHB2 CUL9

Disease: non-gonococcal urethritis (NGU)
UMLS: C1112709
